GO term: positive regulation of neuron differentiation
Species: Sus scrofa
Database: Gene Ontology annotations
Description: Any process that activates or increases the frequency, rate or extent of neuron differentiation.
Identifier: GO:0045666
Synonyms: up regulation of neuron differentiation; up-regulation of neuron differentiation; upregulation of neuron differentiation
Parent terms: is a positive regulation of cell differentiation; is a regulation of neuron differentiation
Regulates: positively regulates neuron differentiation
Child terms with annotated genes: positive regulation of mechanoreceptor differentiation (1); positive regulation of amacrine cell differentiation (2); positive regulation of forebrain neuron differentiation (1)
Aspect: biological process
Evidence codes: IBA biological aspect of ancestor; IEA electronic annotation; ISS sequence or structural similarity

Genes annotated directly (8):
- ARHGEF2 (Rho/Rac guanine nucleotide exchange factor 2): involved in, IEA; ISS
- BEND6 (BEN domain containing 6): involved in, IEA; IBA
- GDPD5 (glycerophosphodiester phosphodiesterase domain containing 5): involved in, IBA; IEA
- KCTD11 (potassium channel tetramerization domain containing 11): involved in, IBA
- MEF2C (myocyte enhancer factor 2C): involved in, ISS
- RHOA (ras homolog family member A): involved in, ISS
- SOX11 (SRY-box transcription factor 11): involved in, ISS; IEA
- ZC4H2 (zinc finger C4H2-type containing): involved in, IBA; IEA

Genes annotated directly: involved in, IEA (18):
- ADRA2C (adrenoceptor alpha 2C)
- ATOH1 (atonal bHLH transcription factor 1)
- BRINP1 (BMP/retinoic acid inducible neural specific 1)
- BRINP2 (BMP/retinoic acid inducible neural specific 2)
- BRINP3 (BMP/retinoic acid inducible neural specific 3)
- CPNE1 (copine 1)
- FGFR1 (fibroblast growth factor receptor 1)
- HEYL (hes related family bHLH transcription factor with YRPW motif like)
- IMPACT (impact RWD domain protein)
- NCOA1 (nuclear receptor coactivator 1)
- NEUROD1 (neuronal differentiation 1)
- NEUROD2 (neuronal differentiation 2)
- NEUROG1 (neurogenin 1)
- NKX2-5 (NK2 homeobox 5)
- PCP4 (Purkinje cell protein 4)
- SIN3A (SIN3 transcription regulator family member A)
- TRIM32 (tripartite motif containing 32)
- ZEB1 (zinc finger E-box binding homeobox 1)

Further genes annotated to more specific terms (3):
- PROX1 (prospero homeobox 1)
- DLX2 (distal-less homeobox 2)
- DLX1 (distal-less homeobox 1)
